LAMC1
Homo sapiens, miEAA, NPInter mature

microRNAs (103):
hsa-miR-153-3p, hsa-miR-1321, hsa-miR-29a-3p, hsa-miR-519c-3p, hsa-miR-410-3p, hsa-miR-3125, hsa-miR-181c-3p, hsa-miR-548w, hsa-miR-1265, hsa-miR-891b, hsa-miR-519b-3p, hsa-miR-1270, hsa-miR-590-3p, hsa-miR-543, hsa-miR-767-3p, hsa-miR-4255, hsa-miR-3164, hsa-miR-1184, hsa-miR-593-3p, hsa-miR-519d-3p, hsa-miR-548k, hsa-miR-380-3p, hsa-miR-548m, hsa-miR-3202, hsa-miR-1303,
hsa-miR-33a-3p, hsa-miR-338-3p, hsa-miR-620, hsa-miR-3117-3p, hsa-miR-802, hsa-miR-3154, hsa-miR-199b-3p, hsa-miR-181d-5p, hsa-miR-3173-3p, hsa-miR-633, hsa-miR-6838-5p, hsa-miR-374a-3p, hsa-miR-499a-3p, hsa-miR-29c-3p, hsa-miR-448, hsa-miR-520h, hsa-miR-4289, hsa-miR-548j-5p, hsa-miR-216a-3p, hsa-miR-3123, hsa-miR-203a-3p, hsa-miR-634, hsa-miR-545-3p, hsa-miR-412-3p, hsa-miR-1258,
hsa-miR-149-3p, hsa-miR-1288-3p, hsa-miR-422a, hsa-miR-186-3p, hsa-miR-124-3p, hsa-miR-3148, hsa-miR-195-3p, hsa-miR-520g-3p, hsa-miR-3116, hsa-miR-497-3p, hsa-miR-520d-3p, hsa-miR-199a-3p, hsa-miR-3121-3p, hsa-miR-4266, hsa-miR-513a-3p, hsa-miR-524-3p, hsa-miR-424-3p, hsa-miR-599, hsa-miR-505-3p, hsa-miR-589-3p, hsa-miR-651-5p, hsa-miR-103a-2-5p, hsa-miR-4302, hsa-miR-506-3p, hsa-miR-33b-3p,
hsa-miR-650, hsa-miR-3169, hsa-miR-202-3p, hsa-miR-938, hsa-miR-644a, hsa-miR-759, hsa-miR-15a-3p, hsa-miR-16-1-3p, hsa-miR-432-3p, hsa-miR-4310, hsa-miR-15b-3p, hsa-miR-942-5p, hsa-miR-105-3p, hsa-miR-629-3p, hsa-miR-377-3p, hsa-miR-9-3p, hsa-miR-374b-3p, hsa-miR-518c-3p, hsa-miR-181a-3p, hsa-miR-10b-3p, hsa-miR-576-3p, hsa-miR-608, hsa-miR-592, hsa-miR-1910-5p, hsa-miR-29b-2-5p,
hsa-miR-877-3p, hsa-miR-922, hsa-miR-181b-5p
